Organism: Nakaseomyces glabratus CBS 138
Source: Gene Ontology annotations
Aspect: cellular component
Evidence codes: IEA electronic annotation

Genes annotated directly (1):
- CAGL0K12760g: located in, IEA

GO term: endoplasmic reticulum-plasma membrane contact site
A contact site between the endoplasmic reticulum membrane and the plasma membrane, structured by bridging complexes.
Identifier: GO:0140268
Synonyms: endoplasmic reticulum-plasma membrane contact junction; EPCS; ER-plasma membrane contact site; ER-PM contact site
Parent terms: is a organelle membrane contact site
